# Mulibrey Nanism

Organism: Homo sapiens
Source: Enrichr library Rare Diseases AutoRIF Gene Lists
Set type: genes associated with a disease
Resource: https://amp.pharm.mssm.edu/geneshot/

Genes (41):
ACTB, AMH, CASP3, CD34, COIL, CTSL, CUL7, EIF4E, EIF4EBP1, FGF1, IGF1R, LAMP1, LAMP2, LMNB1, MAP1LC3B, MTOR, OBSL1, PARP1, PEX1, PEX5, PEX7, PKD2, PKHD1, PPM1E, PTS,
RHEB, RPS6KB1, SKA2, SPOP, SQSTM1, TEAD4, TFEB, TNF, TRAF1, TRAF2, TRAF3, TRAF4, TRAF5, TRAF6, TRIM37, USP7
